GO term: protein tyrosine kinase binding
Species: Gallus gallus
Database: Gene Ontology annotations
Description: Binding to protein tyrosine kinase.
Identifier: GO:1990782
Synonyms: tyrosine kinase binding
Parent terms: is a protein kinase binding
Child terms with annotated genes: receptor tyrosine kinase binding (51)
Aspect: molecular function
Evidence codes: IBA biological aspect of ancestor; IEA electronic annotation; IPI physical interaction; ISS sequence or structural similarity

Genes annotated directly (4):
- ITGB1 (integrin subunit beta 1): enables, IPI with UniProtKB:Q00944-2, UniProtKB:Q92063 (occurs in mesenchymal stem cell) PMID:17604018; IEA
- KHDRBS1 (KH RNA binding domain containing, signal transduction associated 1): enables, IEA; ISS
- BANK1 (B-cell scaffold protein with ankyrin repeats 1): enables, IBA; IEA
- CAPN2 (calpain 2): enables, IPI with UniProtKB:Q00944 PMID:15340073

Genes annotated directly: enables, IEA (15):
ATVR1, BMPR2, CASS4, CD247, CDH5, CRK, DSCAM, DUSP22, EPHA4, GPRC5B, GPX1, NEDD9, PRR7, SH2B3, TJP2

Further genes annotated to more specific terms (49):
GRB14, PCNA, DGKQ, GRB2, CPNE3, GAB2, LRP4, GAS6, PTPN2, LOC107051846, NRTN, ZPR1, PIK3R2, STAP1, ERBB2, DOCK4, CBLB, RACK1, ARHGEF16, NCK1, A0A8V0YJ50, ARTN, CBL, MYOC, SH2B1,
HYAL2, ANGPT2, PTPN14, PITPNM2, PTPN11, PTPN1, FRS3, ALKAL2, SHC3, IRS4, SHC4, DOK2, PITPNM3, MST1, PITPNM1, A0A8V0XIK0, SHC2, A0A8V0YM76, FRS2, RNF41, GDNF, SHC1, TRADD, ANGPT4
